# B cell proliferation

Organism: Rattus norvegicus
Source: Gene Ontology annotations
Aspect: biological process
Evidence codes: IEA electronic annotation; ISO sequence orthology; ISS sequence or structural similarity

The expansion of a B cell population by cell division. Follows B cell activation.

Genes annotated directly (9):
- Cd40lg (CD40 ligand): involved in, ISS; ISO
- Cd70 (Cd70 molecule): involved in, IEA; ISO
- Cd79a (CD79a molecule): involved in, IEA; ISO
- Mef2c (myocyte enhancer factor 2C): involved in, ISS; ISO
- Nfkbiz (NFKB inhibitor zeta): involved in, IEA; ISO
- Pcyt1a (phosphate cytidylyltransferase 1A, choline): involved in, ISS; IEA; ISO
- Ptprc (protein tyrosine phosphatase, receptor type, C): involved in, ISS; ISO
- Vpreb1a (V-set pre-B cell surrogate light chain 1A): acts upstream of or within, ISO | involved in, IEA
- Vpreb1b (V-set pre-B cell surrogate light chain 1B): acts upstream of or within, ISO | involved in, IEA

Genes annotated directly: involved in, ISO (9):
- Cd180 (CD180 molecule)
- Cd19 (CD19 molecule)
- Rasgrp1 (RAS guanyl releasing protein 1)
- Cr2 (complement C3d receptor 2)
- Hspd1 (heat shock protein family D (Hsp60) member 1)
- Ctps1 (CTP synthase 1)
- Lyn (LYN proto-oncogene, Src family tyrosine kinase)
- Vav1 (vav guanine nucleotide exchange factor 1)
- Ifnb1 (interferon beta 1)

Genes annotated directly: acts upstream of or within, ISO (11):
Abl1, Bcl2, Card11, Fosl2, Il7r, Il9, Il9r, Lef1, Muc19, Prkcd, Shb

Further genes annotated to more specific terms (5):
- Rag2 (recombination activating 2)
- Plcl2 (phospholipase C-like 2)
- Gapt (Grb2-binding adaptor protein, transmembrane)
- Bax (BCL2 associated X, apoptosis regulator)
- Tlr4 (toll-like receptor 4)

Identifier: GO:0042100
Synonyms: B lymphocyte proliferation; B-cell proliferation; B-lymphocyte proliferation
Parent terms: is a B cell activation; is a lymphocyte proliferation
Child terms with annotated genes: B cell proliferation involved in immune response (6); B cell homeostatic proliferation (2)
